Organism: Homo sapiens
Source: ChEA3 tissue library, breast
Content: genes co-expressed with the factor in samples of this tissue

Co-expressed genes (300):
PALMD, PPP1R12B, NFIC, KIAA1217, LPP, TCF4, ECM2, IGF1, OSBPL1A, FRY, PTPRB, SPARCL1, LMOD1, LRIG1, RERE, CDH5, SSPN, AQP1, NCOA1, RUNX1T1, EBF1, ZBTB7C, DCHS1, SETBP1, SORBS1,
MFAP4, SEMA3G, TGFBR3, TNS2, TNS1, PDZRN3, PDZD2, CD34, SELENOP, DIPK2B, ALDH2, SERPING1, CLEC14A, SLIT3, EEF2K, LDB2, AUTS2, TEK, ADGRA2, ARID1B, NOSTRIN, VWF, KDR, ADRA2A, SMARCA2,
ADGRL4, ITIH5, RAMP2, GSN, PODN, GIMAP6, ZFP36L1, PDLIM3, HSPA12B, RAI2, SASH1, SERPINF1, FOXO3, ZBTB20, ANGPTL2, FMO2, MYH11, ADAMTS5, CXCL12, EMCN, ARHGEF40, RASIP1, CBX7, PER2, HIC1,
ARHGEF15, CD36, PNPLA2, LRP1, C1orf115, LIMS2, RGL1, RNASE4, ACACB, KCTD12, PECAM1, TNN, SNRK, DEPP1, BRD10, ADCY4, ACTA2, A2M, SYNPO, BICRAL, CD300LG, DCN, PLVAP, ENG, GIMAP8,
FAM13A, NOTCH4, FZD4, AL513122.2, AOC3, CD93, PLSCR4, KANK3, TMT1A, CYBRD1, DPT, ARHGEF38, THBS4, CFD, FILIP1L, CCDC80, PCDH12, TNXB, ATF7, EPAS1, GLI3, HSPB6, CD302, SCN4B, CTSO,
CPXM2, H6PD, ARID5B, TIE1, RAPGEF5, SVEP1, LMCD1, HLF, UTRN, ITGA7, TCF7L2, AC255361.1, C1S, PLPP1, IRF2BP2, ISLR, ITGA1, PLPP3, COL14A1, JAM2, VAMP2, CRTC3, PRELP, ZCCHC24, ZNF423,
NOD1, NPR1, DAAM2, ITPKB, ANK2, RREB1, FILIP1, DOC2B, MRTFB, MEOX1, OMD, CYYR1, FOS, ACVRL1, SMOC2, CHL1, C1RL, LPL, TCN2, GJA4, C1R, NHSL2, STAB1, FXYD6, ARHGEF6,
DLL4, PDGFRB, DIXDC1, R3HDM2, PDE2A, FLT1, TNRC6C, IGSF10, MXRA5, GALNT16, ISM1, PRRX1, SHE, CCNI, PBX1, SH2D3C, SIK2, NFIB, BTG2, AFF1, BBS1, SOX18, KLF2, IGF2, FCGRT,
GPX3, EGR1, HSPG2, KCND2, LONP2, PALM, EFCAB14, BTNL9, MEOX2, ITPR1, CCL14, FES, GASK1B, ARHGAP32, ADH1B, ELAPOR1, PHC1, EZH1, ITGA9, GPD1, ARHGEF17, EIF4E3, SPG11, CSF1R, RHOB,
TMEM204, OLFML1, CLDN5, ADAM33, SLC27A1, GPIHBP1, LAMA4, RAPGEF3, ROBO4, LAMA2, APOLD1, GAS7, PER3, LTBP4, WASF2, JUN, GARRE1, VEGFD, LAMB2, PDGFD, CLMN, SELENON, MGLL, KMT2E, ACVR1C,
PATJ, EGFLAM, IRAG1, ADIPOQ, MARF1, ABCA6, TGFB3, LTBP3, NTN4, PNMA8B, JCAD, STEAP2, LIFR, EFS, ARHGAP31, CNN1, SPRY1, SYNPO2, ANGPTL1, COL15A1, PHLDB1, HDAC5, S1PR1, SIDT2, TCEA3,
SCARA5, GPR34, CIDEC, GPRC5B, C1QTNF1, SPTBN1, PARD3B, ZNF264, PDK4, CYGB, MXRA8, COL6A6, OGN, DNAAF9, DGLUCY, CEP68, RBMS3, PKDCC, SLCO2B1, CYB5R3, NOTCH3, EPB41L1, CGNL1, C2CD2, ASH1L

Transcription factor: NFIA (nuclear factor I A)
